# acute cystitis

Organism: Homo sapiens
Source: Rat Genome Database disease ontology annotations
Evidence codes: IEP expression pattern

A cystitis characterized by a sudden onset or severe symptoms.

Genes annotated directly (1):
- LCN2 (lipocalin 2): disease progression, IEP PMID:25398327

Identifier: DOID:13148
Parent terms: is a cystitis
